mmu-miR-3112-5p
Mus musculus, DIANA-TarBase v9

Targets supported by HITS-CLIP (3):
- Dicer1 (dicer 1, ribonuclease type III)
- Pik3ca (phosphatidylinositol-4,5-bisphosphate 3-kinase catalytic subunit alpha)
- Suz12 (SUZ12 polycomb repressive complex 2 subunit)
